Organism: Homo sapiens
Source: Enrichr library Virus-Host PPI P-HIPSTer 2020
Set type: human proteins that interact, or are predicted to interact, with a virus or viral protein
Resource: http://phipster.org/

Genes (16):
ATM, SACK1F, FN1, SRC, PAICS, ESR1, RB1, GRB2, STAT3, STAT1, ARHGEF4, RBL2, SIRT1, NDUFA9, RBL1, PLD1

Set: Vaccinia virus phospholipase-D-like protein (gene: K4L)
